microRNA set: NONMMUG024029
Species: Mus musculus
Database: miEAA, NPInter mature

microRNAs (24):
- mmu-miR-10a-5p
- mmu-miR-10b-5p
- mmu-miR-141-3p
- mmu-miR-186-5p
- mmu-miR-1928
- mmu-miR-200c-3p
- mmu-miR-290a-5p
- mmu-miR-291a-3p
- mmu-miR-292a-5p
- mmu-miR-293-5p
- mmu-miR-302b-3p
- mmu-miR-30a-5p
- mmu-miR-30b-5p
- mmu-miR-30c-5p
- mmu-miR-30d-5p
- mmu-miR-30e-5p
- mmu-miR-339-5p
- mmu-miR-376c-3p
- mmu-miR-384-3p
- mmu-miR-429-3p
- mmu-miR-431-5p
- mmu-miR-491-5p
- mmu-miR-6339
- mmu-miR-670-3p
